Transcription factor: Rag1 (recombination activating 1) (part 2 of 3)
Species: Mus musculus
Database: TFLink, small- and large-scale evidence

Targets, continued:
Gm43720 Gm43738 Gm44503 Gm4707 Gm4791 Gm4847 Gm4894 Gm49342 Gm49486 Gm49948 Gm5105 Gm5111 Gm5113 Gm5134 Gm5141 Gm5148 Gm525 Gm527 Gm5447 Gm5464 Gm5468 Gm5475 Gm5617 Gm5799 Gm6034
Gm6658 Gm6899 Gm7008 Gm7073 Gm8113 Gm826 Gm8369 Gm8439 Gm94 Gm973 Gm9776 Gm9821 Gm9903 Gm9925 Gm9936 Gm9945 Gm9949 Gm9958 Gm9978 Gmcl1 Gmds Gmeb1 Gmeb2 Gmfb Gmfg
Gmip Gmnn Gmppa Gmppb Gmpr Gmpr2 Gmps Gna11 Gna12 Gna13 Gna14 Gna15 Gnai2 Gnai3 Gnal Gnaq Gnas Gnat1 Gnat2 Gnaz Gnb1 Gnb1l Gnb2 Gnb4 Gne
Gng10 Gng12 Gng2 Gng4 Gng5 Gng7 Gngt2 Gnl1 Gnl2 Gnl3 Gnl3l Gnpat Gnpda1 Gnpda2 Gnpnat1 Gnptab Gnptg Gns Golga1 Golga2 Golga3 Golga4 Golga5 Golga7 Golgb1
Golim4 Golm1 Golm2 Golph3 Golph3l Golt1b Gon4l Gon7 Gopc Gorab Gorasp1 Gorasp2 Gosr1 Gosr2 Got1 Got2 Gp1ba Gp2 Gpaa1 Gpalpp1 Gpam Gpank1 Gpat3 Gpat4 Gpatch1
Gpatch11 Gpatch2 Gpatch2l Gpatch3 Gpatch4 Gpatch8 Gpbp1 Gpbp1l1 Gpc1 Gpc2 Gpc5 Gpc6 Gpcpd1 Gpd1l Gpd2 Gphn Gphr Gpi1 Gpkow Gpld1 Gpn1 Gpn2 Gpn3 Gpr107 Gpr108
Gpr12 Gpr132 Gpr135 Gpr137 Gpr137b Gpr137c Gpr142 Gpr146 Gpr149 Gpr150 Gpr153 Gpr155 Gpr156 Gpr157 Gpr160 Gpr162 Gpr171 Gpr174 Gpr176 Gpr18 Gpr180 Gpr183 Gpr19 Gpr26 Gpr27
Gpr3 Gpr34 Gpr35 Gpr39 Gpr55 Gpr62 Gpr63 Gpr65 Gpr83 Gpr85 Gpr87 Gprasp1 Gprasp3 Gprc5a Gprc5b Gprc5c Gprin3 Gps1 Gps2 Gpsm1 Gpsm2 Gpsm3 Gpt2 Gpx1 Gpx3
Gpx4 Gpx8 Gramd1a Gramd1b Gramd1c Gramd2b Gramd4 Grap Grb2 Grb7 Grcc10 Greb1 Greb1l Grep1 Grhl1 Grhl3 Grhpr Gria1 Gria2 Gria3 Grifin Grik5 Grin1 Grin2c Grina
Grip1 Gripap1 Grk2 Grk4 Grk5 Grk6 Grm1 Grm2 Grm6 Grm7 Grn Grpel1 Grpel2 Grpr Grsf1 Grwd1 Gsap Gsdma2 Gsdmc4 Gsdmd Gsdme Gse1 Gsk3a Gsk3b Gskip
Gsn Gspt1 Gsr Gss Gsta4 Gsta5 Gstcd Gstk1 Gstm1 Gstm4 Gsto1 Gsto2 Gstp1 Gstp3 Gstt1 Gstt2 Gstt3 Gstz1 Gsx2 Gtf2a1 Gtf2a1l Gtf2a2 Gtf2b Gtf2e1 Gtf2e2
Gtf2f1 Gtf2f2 Gtf2h1 Gtf2h2 Gtf2h3 Gtf2h4 Gtf2h5 Gtf2i Gtf2ird1 Gtf2ird2 Gtf3a Gtf3c1 Gtf3c2 Gtf3c3 Gtf3c4 Gtf3c5 Gtf3c6 Gtpbp10 Gtpbp2 Gtpbp3 Gtpbp4 Gtpbp6 Gtpbp8 Gtse1 Gtsf1l
Gucd1 Gucy1b1 Gucy1b2 Guf1 Guk1 Gulo Gulp1 Gusb Gxylt1 Gyg1 Gypa Gypc Gys1 Gzf1 Gzma Gzmc Gzmm H13 H1f0 H1f1 H1f2 H1f3 H1f4 H1f5 H2-Aa
H2-Ab1 H2-D1 H2-DMa H2-DMb2 H2-Eb1 H2-K1 H2-M10.1 H2-M3 H2-M5 H2-Oa H2-Ob H2-Q1 H2-Q10 H2-Q2 H2-Q4 H2-Q6 H2-Q7 H2-T10 H2-T13 H2-T22 H2-T23 H2-T24 H2-T25 H2-T3 H2-T5
H2ac11 H2ac12 H2ac13 H2ac15 H2ac18 H2ac20 H2ac21 H2ac22 H2ac23 H2ac25 H2ac4 H2ac6 H2ac7 H2ac8 H2aj H2ax H2az1 H2az2 H2bc12 H2bc14 H2bc18 H2bc21 H2bc22 H2bc27 H2bc3
H2bc4 H2bc7 H2bc9 H3-3a H3c1 H3c2 H4c1 H6pd Habp4 Hacd1 Hacd2 Hacd3 Hace1 Hacl1 Hacl2 Hadh Hadha Hadhb Hagh Haghl Hap1 Hapln2 Hapln3 Harbi1 Hars1
Hars2 Has3 Haspin Hat1 Haus1 Haus2 Haus3 Haus4 Haus5 Haus6 Haus7 Haus8 Hax1 Hbegf Hbp1 Hbq1a Hbs1l Hcar2 Hccs Hcfc1 Hcfc1r1 Hcfc2 Hcls1 Hcn1 Hcn3
Hcst Hdac1 Hdac10 Hdac4 Hdac5 Hdac6 Hdac7 Hdac8 Hdac9 Hddc2 Hddc3 Hdgf Hdgfl2 Hdgfl3 Hdhd2 Hdhd3 Hdhd5 Hdlbp Heatr1 Heatr3 Heatr5a Heatr5b Heatr6 Heca Hectd1
Hectd2 Hectd3 Hectd4 Hecw2 Heg1 Helb Hells Helq Helz Helz2 Hemgn Hemk1 Hemk2 Hepacam2 Hephl1 Herc1 Herc2 Herc3 Herc4 Herc6 Herpud1 Herpud2 Hes1 Hes5 Hes6
Hes7 Hexa Hexb Hexd Hexim1 Hexim2 Hey2 Heyl Hfm1 Hgfac Hgh1 Hgs Hhat Hhex Hhipl2 Hibadh Hibch Hic1 Hic2 Hid1 Hif1a Hif1an Hif3a Higd1a Higd2a
Hikeshi Hilpda Hinfp Hint1 Hint2 Hint3 Hip1 Hip1r Hipk1 Hipk2 Hipk3 Hira Hirip3 Hist1h2ap Hivep1 Hivep2 Hivep3 Hjurp Hk1 Hk2 Hlcs Hlf Hltf Hlx Hmbox1
Hmbs Hmces Hmcn1 Hmg20a Hmg20b Hmga1 Hmgb1 Hmgb2 Hmgb3 Hmgcl Hmgcll1 Hmgcr Hmgcs1 Hmgn1 Hmgn2 Hmgn3 Hmgn5 Hmgxb3 Hmgxb4 Hmmr Hmox1 Hmox2 Hnf1b Hnrnpa0 Hnrnpa1
Hnrnpa2b1 Hnrnpa3 Hnrnpab Hnrnpc Hnrnpd Hnrnpdl Hnrnpf Hnrnph1 Hnrnph2 Hnrnph3 Hnrnpk Hnrnpl Hnrnpll Hnrnpm Hnrnpr Hnrnpu Hnrnpul1 Hnrnpul2 Hoga1 Homer1 Homer2 Homer3 Homez Hook1 Hook2
Hook3 Hopx Hoxa3 Hoxa4 Hoxa7 Hoxa9 Hoxb2 Hoxb4 Hoxb5 Hoxb8 Hoxc5 Hoxd13 Hoxd3 Hp1bp3 Hpca Hpcal1 Hpd Hpdl Hpf1 Hpn Hprt1 Hps1 Hps3 Hps4 Hps5
Hps6 Hras Hrh3 Hrk Hrnr Hrob Hs1bp3 Hs2st1 Hs3st3b1 Hs3st5 Hs6st1 Hsbp1 Hscb Hsd11b1 Hsd17b10 Hsd17b11 Hsd17b12 Hsd17b14 Hsd17b4 Hsd17b7 Hsd17b8 Hsd3b2 Hsd3b4 Hsd3b7 Hsdl1
Hsdl2 Hsf1 Hsf2 Hsh2d Hsp90aa1 Hsp90ab1 Hsp90b1 Hspa13 Hspa14 Hspa1a Hspa1b Hspa2 Hspa4 Hspa4l Hspa5 Hspa8 Hspa9 Hspb6 Hspb9 Hspbap1 Hspbp1 Hspd1 Hspe1 Hsph1 Htatip2
Htatsf1 Htr6 Htra2 Htra4 Hus1 Huwe1 Hvcn1 Hyal2 Hyal3 Hyal6 Hycc1 Hycc2 Hyi Hykk Hyls1 Hyou1 Hypk Iah1 Iars1 Iars2 Iba57 Ibtk Ica1 Ica1l Icam1
Icam2 Icam5 Ice1 Ice2 Icmt Icos Id1 Id2 Id3 Idh1 Idh2 Idh3a Idh3b Idh3g Idi1 Idnk Ido1 Ids Idua Ier2 Ier3 Ier3ip1 Ier5 Iffo1 Iffo2
Ifi203 Ifi206 Ifi207 Ifi208 Ifi209 Ifi214 Ifi27 Ifi27l2a Ifi35 Ifi47 Ifih1 Ifit1 Ifit1bl1 Ifit1bl2 Ifit2 Ifitm1 Ifitm10 Ifitm3 Ifitm6 Ifnar1 Ifnar2 Ifng Ifngr1 Ifngr2 Ifrd1
Ifrd2 Ift122 Ift140 Ift172 Ift20 Ift22 Ift25 Ift27 Ift38 Ift46 Ift52 Ift54 Ift56 Ift57 Ift70a1 Ift70b Ift74 Ift80 Ift81 Ift88 Iftap Igbp1 Igf1 Igf1r Igf2bp2
Igf2bp3 Igf2r Igfals Igfbp4 Ighd1-1 Ighg1 Ighg2b Ighj1 Ighj2 Ighj3 Ighj4 Ighm Ighmbp2 Ighv1-12 Ighv1-67 Ighv1-69 Ighv1-74 Ighv1-85 Ighv1-9 Ighv2-6-8 Ighv5-9 Ighv8-5 Igkc Igkj1 Igkj2
Igkj3 Igkj4 Igkj5 Igkv1-135 Igkv11-125 Igkv12-44 Igkv12-46 Igkv14-126 Igkv14-130 Igkv16-104 Igkv19-93 Igkv2-109 Igkv2-137 Igkv3-7 Igkv7-33 Igkv8-34 Igkv9-124 Iglc1 Iglc2 Iglc3 Iglj1 Iglj2 Iglj3 Iglj3p Igll1
Iglv3 Igsf10 Igsf11 Igsf3 Igsf5 Igsf8 Igsf9 Igtp Iho1 Ik Ikbip Ikbkb Ikbke Ikbkg Ikzf2 Ikzf3 Ikzf4 Ikzf5 Il10ra Il10rb Il11ra1 Il12a Il12b Il12rb2 Il13ra1
Il15ra Il16 Il17a Il17d Il17ra Il17rb Il17re Il1r2 Il1rap Il1rl2 Il20 Il20ra Il20rb Il21r Il23r Il27ra Il2ra Il2rg Il31ra Il34 Il3ra Il4i1 Il4ra Il5 Il5ra
Il6ra Il6st Il7 Il7r Il9r Ilf2 Ilf3 Ilk Ilkap Ilrun Immp1l Immp2l Immt Imp3 Imp4 Impa1 Impa2 Impact Impdh1 Impdh2 Impg2 Ina Inafm1 Inafm2 Inava
Inca1 Incenp Ing1 Ing2 Ing3 Ing4 Ing5 Inhba Inhca Inip Inka1 Inka2 Ino80 Ino80b Ino80c Ino80d Ino80e Inpp1 Inpp4a Inpp4b Inpp5a Inpp5b Inpp5d Inpp5e Inpp5f
Inpp5k Inppl1 Insc Insig1 Insig2 Insl5 Insl6 Insm1 Insr Ints1 Ints10 Ints11 Ints12 Ints13 Ints14 Ints2 Ints3 Ints4 Ints5 Ints6 Ints6l Ints7 Ints8 Ints9 Intu
Invs Ip6k1 Ip6k2 Ipcef1 Ipmk Ipo11 Ipo13 Ipo4 Ipo5 Ipo7 Ipo8 Ipo9 Ipp Ippk Iqank1 Iqcb1 Iqcc Iqce Iqcg Iqch Iqck Iqgap1 Iqgap2 Iqgap3 Iqsec1
Iqub Irag1 Irag2 Irak1 Irak1bp1 Irak2 Irak3 Irak4 Ireb2 Irf1 Irf2 Irf2bp1 Irf2bp2 Irf2bpl Irf3 Irf4 Irf5 Irf6 Irf7 Irf8 Irf9 Irgm1 Irgm2 Irgq Irs1
Irs2 Irx5 Isca1 Isca2 Iscu Isg15 Isg20 Isg20l2 Isl2 Islr2 Isoc1 Isoc2a Isoc2b Ist1 Isy1 Isyna1 Itch Itfg1 Itfg2 Itga2b Itga3 Itga4 Itga6 Itga8 Itga9
Itgae Itgal Itgam Itgav Itgb1 Itgb1bp1 Itgb2 Itgb3 Itgb3bp Itgb4 Itgb5 Itgb7 Itgb8 Itih1 Itih3 Itih5 Itk Itln1 Itm2a Itm2b Itm2c Itpa Itpk1 Itpka Itpkb
Itpkc Itpr1 Itpr2 Itpr3 Itprid1 Itprid2 Itprip Itpripl1 Itpripl2 Itsn1 Itsn2 Ivd Ivl Ivns1abp Iws1 Izumo1 Izumo1r Izumo4 Jade1 Jade2 Jade3 Jag1 Jagn1 Jak1 Jak2
Jak3 Jakmip1 Jaml Jarid2 Jazf1 Jcad Jchain Jdp2 Jkamp Jmjd1c Jmjd4 Jmjd6 Jmjd7 Jmjd8 Jmy Josd1 Josd2 Jpt1 Jpt2 Jrk Jrkl Jtb Jun Jup Kalrn
Kank1 Kank2 Kank3 Kansl1 Kansl1l Kansl2 Kansl3 Kantr Kars1 Kat14 Kat2a Kat2b Kat5 Kat6a Kat6b Kat7 Kat8 Katna1 Katnal1 Katnal2 Katnb1 Katnbl1 Katnip Kazald1 Kbtbd11
Kbtbd2 Kbtbd3 Kbtbd4 Kbtbd6 Kbtbd7 Kbtbd8 Kcmf1 Kcna2 Kcna3 Kcna4 Kcnab2 Kcnab3 Kcnc1 Kcnd2 Kcng3 Kcnh1 Kcnh2 Kcnh3 Kcnh6 Kcnh8 Kcnip2 Kcnj10 Kcnj16 Kcnj2 Kcnj5
Kcnk12 Kcnk15 Kcnk16 Kcnk5 Kcnk7 Kcnmb4 Kcnn3 Kcnn4 Kcnq1 Kcnq5 Kcns2 Kcns3 Kcnt1 Kcp Kctd1 Kctd10 Kctd12 Kctd13 Kctd14 Kctd17 Kctd18 Kctd2 Kctd20 Kctd21 Kctd3
Kctd5 Kctd6 Kctd7 Kctd9 Kdelr1 Kdelr2 Kdg4 Kdm1a Kdm1b Kdm2b Kdm3a Kdm3b Kdm4a Kdm4b Kdm4c Kdm4d Kdm5a Kdm5b Kdm5c Kdm5d Kdm6a Kdm7a Kdm8 Kdsr Keap1
Kel Khdc4 Khdrbs1 Khk Khnyn Khsrp Kiaa0100 Kiaa0895 Kidins220 Kif11 Kif13a Kif13b Kif14 Kif15 Kif16b Kif17 Kif18a Kif18b Kif1a Kif1b Kif1c Kif20a Kif20b Kif21b Kif22
Kif23 Kif24 Kif2a Kif2c Kif3a Kif3b Kif3c Kif4 Kif5b Kif5c Kif6 Kif7 Kif9 Kifap3 Kifbp Kifc1 Kifc2 Kifc3 Kifc5b Kin Kiss1r Kit Kiz Klc1 Klc2
Klc3 Klc4 Klf10 Klf11 Klf13 Klf16 Klf2 Klf3 Klf4 Klf5 Klf7 Klf8 Klf9 Klhdc1 Klhdc10 Klhdc2 Klhdc3 Klhdc4 Klhdc8b Klhdc9 Klhl10 Klhl11 Klhl12 Klhl14 Klhl15
Klhl17 Klhl18 Klhl2 Klhl20 Klhl21 Klhl22 Klhl23 Klhl24 Klhl25 Klhl26 Klhl28 Klhl31 Klhl32 Klhl35 Klhl36 Klhl4 Klhl42 Klhl6 Klhl7 Klhl8 Klhl9 Klk10 Klk8 Klra17 Klrb1a
Klrd1 Kmo Kmt2a Kmt2b Kmt2d Kmt2e Kmt5a Kmt5b Kmt5c Kncn Knl1 Knop1 Knstrn Kntc1 Kpna1 Kpna2 Kpna3 Kpna4 Kpna6 Kpna7 Kpnb1 Kptn Krabd3 Kras Krcc1
Kremen1 Kri1 Krit1 Krr1 Krt12 Krt23 Krt25 Krt31 Krt39 Krt7 Krt76 Krtap12-23 Krtap13-20 Krtap14 Krtap17-1 Krtap20-24 Krtap4-24 Krtap5-2 Krtap5-4 Krtcap2 Krtcap3 Krtdap Ksr1 Ksr2 Kti12
Ktn1 Kxd1 Ky Kyat1 Kyat3 Kynu L1cam L2hgdh L3hypdh L3mbtl2 L3mbtl3 Lacc1 Lactb Lactb2 Lag3 Lage3 Lama3 Lama5 Lamb2 Lamb3 Lamc2 Lamp1 Lamp2 Lamtor1 Lamtor2
Lamtor3 Lamtor4 Lamtor5 Lancl1 Lancl2 Lao1 Lap3 Laptm4a Laptm4b Laptm5 Large1 Large2 Larp1 Larp1b Larp4 Larp4b Larp7 Lars1 Lars2 Las1l Lasp1 Lat Lat2 Lats1 Lats2
Lax1 Layn Lbh Lbhd1 Lbr Lbx1 Lca5 Lca5l Lce1l Lck Lclat1 Lcmt1 Lcmt2 Lcn5 Lcn6 Lcor Lcorl Lcp1 Lcp2 Lctl Ldaf1 Ldah Ldb1 Ldha Ldhal6b
Ldhb Ldhd Ldlr Ldlrad3 Ldlrad4 Ldlrap1 Lect2 Lef1 Lefty1 Leg1 Lekr1 Lemd2 Lemd3 Leng1 Leng8 Leo1 Leprot Leprotl1 Letm1 Letm2 Letmd1 Lfng Lgals1 Lgals3 Lgals3bp
Lgals8 Lgals9 Lgalsl Lgalslb Lgi4 Lgmn Lgr4 Lgr6 Lgsn Lhfpl1 Lhfpl2 Lhpp Lhx2 Lhx3 Lhx5 Lhx9 Lias Lif Lifr Lig1 Lig3 Lig4 Lim2 Lima1 Limd1
Limd2 Lime1 Limk1 Limk2 Lims1 Lin37 Lin52 Lin54 Lin7a Lin7b Lin7c Lin9 Lingo2 Lingo4 Lins1 Lipa Lipe Lipg Lipt1 Lipt2 Litaf Lix1 Lix1l Llgl1 Llgl2
Llph Lman1 Lman2 Lman2l Lmbr1 Lmbr1l Lmbrd1 Lmbrd2 Lmf1 Lmf2 Lmln Lmna Lmnb1 Lmnb2 Lmntd2 Lmo2 Lmo4 Lmo7 Lmtk2 Lmtk3 Lnpep Lnpk Lnx2 Lonp1 Lonp2
Lonrf1 Lonrf2 Lonrf3 Loricrin Loxhd1 Loxl1 Loxl3 Loxl4 Lpar1 Lpar2 Lpar3 Lpar5 Lpar6 Lpcat1 Lpcat2 Lpcat3 Lpcat4 Lpgat1 Lpin1 Lpin2 Lpin3 Lpp Lpxn Lratd2 Lrba
Lrch1 Lrch3 Lrch4 Lrcol1 Lrfn2 Lrfn3 Lrfn4 Lrguk Lrif1 Lrig1 Lrig2 Lrmda Lrp1 Lrp10 Lrp11 Lrp12 Lrp5 Lrp6 Lrp8 Lrpap1 Lrpprc Lrr1 Lrrc1 Lrrc14 Lrrc20
Lrrc23 Lrrc24 Lrrc27 Lrrc28 Lrrc37 Lrrc3b Lrrc3c Lrrc4 Lrrc40 Lrrc41 Lrrc42 Lrrc45 Lrrc46 Lrrc47 Lrrc49 Lrrc4c Lrrc51 Lrrc56 Lrrc57 Lrrc58 Lrrc59 Lrrc61 Lrrc63 Lrrc71 Lrrc73
Lrrc74b Lrrc75a Lrrc75b Lrrc78 Lrrc8a Lrrc8b Lrrc8c Lrrc8d Lrrc9 Lrrcc1 Lrrfip1 Lrrfip2 Lrriq3 Lrrk1 Lrrk2 Lrrn3 Lrrtm4 Lrsam1 Lrtm2 Lrwd1 Lsg1 Lsm1 Lsm10 Lsm11 Lsm12
Lsm14a Lsm14b Lsm2 Lsm3 Lsm4 Lsm5 Lsm6 Lsm7 Lsm8 Lsmem1 Lsp1 Lsr Lss Lst1 Lta Lta4h Ltb Ltb4r2 Ltbp2 Ltbr Ltf Ltk Ltn1 LTO1 Luc7l
Luc7l2 Luc7l3 Lurap1 Luzp1 Lxn Ly6d Ly6e Ly6i Ly6k Ly6m Ly75 Ly9 Ly96 Lyar Lyl1 Lyn Lynx1 Lypd1 Lypd4 Lypd6 Lypla1 Lypla2 Lyrm1 Lyrm2 Lyrm4
Lyrm7 Lyrm9 Lyset Lysmd1 Lysmd2 Lysmd3 Lysmd4 Lyst Lyzl4 Lyzl6 Lzic Lztfl1 Lztr1 Lzts1 Lzts2 Lzts3 M1ap M6pr Mab21l1 Macc1 Macf1 Macir Maco1 Macrod1 Macrod2
Macroh2a1 Macroh2a2 Mad1l1 Mad2l1 Mad2l1bp Mad2l2 Madcam1 Madd Maea Maf Maf1 Mafa Mafb Maff Mafg Mafk Mageb18 Mageb3 Maged1 Maged2 Magee1 Magee2 Mageh1 Magi1 Magi2
Magi3 Magoh Magohb Magt1 Maip1 Mak16 Malsu1 Malt1 Mamdc4 Maml1 Maml3 Mamld1 Mamstr Man1a Man1a2 Man1b1 Man1c1 Man2a1 Man2a2 Man2b1 Man2b2 Man2c1 Manba Manbal Manea
Manf Mansc1 Maoa Map1b Map1lc3a Map1lc3b Map1s Map2 Map2k1 Map2k2 Map2k3 Map2k4 Map2k5 Map2k6 Map2k7 Map3k1 Map3k10 Map3k11 Map3k12 Map3k14 Map3k15 Map3k2 Map3k20 Map3k3 Map3k4
Map3k5 Map3k6 Map3k7 Map3k7cl Map3k8 Map3k9 Map4 Map4k1 Map4k2 Map4k3 Map4k4 Map4k5 Map7 Map7d1 Map9 Mapda Mapk1 Mapk11 Mapk14 Mapk1ip1 Mapk1ip1l Mapk3 Mapk4 Mapk6 Mapk7
Mapk8 Mapk8ip2 Mapk8ip3 Mapk9 Mapkap1 Mapkapk2 Mapkapk3 Mapkapk5 Mapkbp1 Mapre1 Mapre2 Mapre3 Mapt Marchf2 Marchf3 Marchf5 Marchf6 Marchf7 Marchf8 Marcks Marcksl1 Marf1 Mark2 Mark3 Mark4
Mars1 Mars2 Marveld1 Marveld2 Marveld3 Maskbp3 Mast2 Mast3 Mast4 Mastl Mat2a Mat2b Matcap1 Matk Matn2 Matr3 Mau2 Mavs Max Mbd2 Mbd3 Mbd4 Mbd5 Mbd6 Mbip
Mbl1 Mblac1 Mblac2 Mbnl1 Mbnl3 Mboat1 Mboat2 Mboat7 Mbp Mbtd1 Mbtps1 Mbtps2 Mc3r Mc5r Mcam Mcat Mccc1 Mccc2 Mcee Mcf2l Mcfd2 Mcl1 Mcm10 Mcm3 Mcm3ap
Mcm4 Mcm6 Mcm7 Mcm8 Mcmbp Mcmdc2 Mcoln1 Mcoln2 Mcoln3 Mcph1 Mcpt1 Mcpt4 Mcrip1 Mcrip2 Mcrs1 Mctp1 Mctp2 Mcts1 Mcu Mcub Mcur1 Mdc1 Mdfic Mdga1 Mdga2
Mdh1 Mdh1b Mdh2 Mdm2 Mdm4 Mdn1 Mdp1 Me2 Mea1 Meaf6 Meak7 Mecp2 Mecr Med1 Med10 Med11 Med12 Med12l Med13 Med13l Med14 Med15 Med16 Med17 Med18
Med19 Med20 Med21 Med22 Med24 Med25 Med26 Med27 Med28 Med29 Med30 Med31 Med4 Med6 Med7 Med8 Med9 Mef2a Mef2b Mef2c Mef2d Megf6 Megf8 Megf9 Mei1
Mei4 Meig1 Meiosin Meis1 Meis2 Meis3 Memo1 Men1 Mep1a Mepce Mesd Met Metap1 Metap1d Metap2 Methig1 Metrn Metrnl Mettl1 Mettl13 Mettl14 Mettl15 Mettl16 Mettl17 Mettl18
Mettl2 Mettl21a Mettl22 Mettl23 Mettl25 Mettl25b Mettl26 Mettl27 Mettl28 Mettl3 Mettl4 Mettl5 Mettl6 Mettl8 Mettl9 Mex3a Mex3b Mex3c Mfap1a Mfap1b Mfap2 Mfap3 Mfap3l Mff Mfge8
Mfhas1 Mfn1 Mfn2 Mfng Mfsd1 Mfsd11 Mfsd12 Mfsd2a Mfsd2b Mfsd6 Mfsd8 Mga Mgam Mgarp Mgat1 Mgat2 Mgat4a Mgat4b Mgat5 Mgat5b Mgll Mgme1 Mgmt Mgrn1 Mgst1
Mgst2 Mgst3 Mia2 Mia3 Mib1 Mib2 Mical1 Mical2 Mical3 Micall2 Micos10 Micos13 Micu1 Micu2 Mid1 Mid1ip1 Mideas Midn Mief1 Mief2 Mien1 Mier1 Mier2 Mier3 Mif
Mif4gd Miga1 Miga2 Miip Milr1 Mims1 Mims2 Minar1 Mindy1 Mindy2 Mindy3 Mindy4 Mink1 Minpp1 Mios Miox Mipep Mipol1 Mis12 Mis18a Mis18bp1 Misp3 Mitd1 Mitf Mix23
Mixl1 Mki67 Mkks Mkln1 Mknk1 Mknk2 Mkrn1 Mkrn2 Mkrn3 Mks1 Mkx Mlec Mlf1 Mlf2 Mlh1 Mlh3 Mlkl Mllt1 Mllt10 Mllt11 Mllt3 Mllt6 Mlst8 Mlx Mlxip
Mlxipl Mlycd Mmaa Mmab Mmachc Mmadhc Mmd Mmgt1 Mmgt2 Mmp14 Mmp16 Mmp17 Mmp20 Mmp23 Mmp27 Mmp9 Mms19 Mms22l Mmut Mn1 Mnat1 Mnd1 Mndal Mnmip1 Mns1
Mnt Mnx1 Moap1 Mob1a Mob1b Mob2 Mob3a Mob3b Mob3c Mob4 Mocos Mocs1 Mocs2 Mocs3 Mogat1 Mogs Mok Mon1a Mon1b Mon2 Morc2a Morc3 Morf4l1 Morf4l2 Morn1
Morn2 Morn5 Mosmo Mospd1 Mospd2 Mospd3 Mov10 Mpc1 Mpc2 Mpdu1 Mpg Mphosph10 Mphosph6 Mphosph8 Mphosph9 Mpi Mplkip Mpnd Mpp1 Mpp3 Mpp4 Mpp7 Mppe1 Mpped1 Mprip
Mpst Mpv17 Mpv17l Mpv17l2 Mpz Mpzl1 Mpzl2 Mpzl3 Mr1 Mre11a Mrfap1 Mrgbp Mri1 Mrm1 Mrm2 Mrm3 Mrnip Mroh1 Mroh2a Mroh3 Mroh7 Mroh8 Mrpl1 Mrpl10 Mrpl11
Mrpl12 Mrpl13 Mrpl14 Mrpl15 Mrpl16 Mrpl17 Mrpl18 Mrpl19 Mrpl2 Mrpl20 Mrpl21 Mrpl22 Mrpl23 Mrpl24 Mrpl27 Mrpl28 Mrpl3 Mrpl30 Mrpl32 Mrpl33 Mrpl34 Mrpl35 Mrpl37 Mrpl38 Mrpl39
Mrpl4 Mrpl40 Mrpl41 Mrpl42 Mrpl43 Mrpl44 Mrpl45 Mrpl46 Mrpl47 Mrpl48 Mrpl49 Mrpl50 Mrpl51 Mrpl52 Mrpl53 Mrpl54 Mrpl55 Mrpl57 Mrpl58 Mrpl9 Mrps10 Mrps11 Mrps12 Mrps14 Mrps15
Mrps16 Mrps17 Mrps18a Mrps18b Mrps18c Mrps2 Mrps21 Mrps22 Mrps23 Mrps24 Mrps25 Mrps26 Mrps27 Mrps28 Mrps30 Mrps31 Mrps33 Mrps34 Mrps35 Mrps5 Mrps6 Mrps7 Mrps9 Mrrf Mrtfa
Mrtfb Mrto4 Ms4a12 Ms4a6b Ms4a7 Msantd2 Msantd3 Msgn1 Msh2 Msh3 Msh4 Msh5 Msh6 Msi2 Msl1 Msl2 Msl3 Msl3l2 Msmo1 Msn Msra Msrb1 Msrb2 Mst1 Mst1r
Msto1 Mt-Cyb Mt1 Mta1 Mta2 Mta3 Mtap Mtarc2 Mtbp Mtch1 Mtch2 Mtcl1 Mtcl2 Mtcl3 Mtco2 Mtcp1 Mtdh Mterf1a Mterf2 Mterf3 Mterf4 Mtf1 Mtf2 Mtfmt Mtfp1
Mtfr1 Mtfr1l Mtfr2 Mtg1 Mtg2 Mthfd1 Mthfd1l Mthfd2 Mthfd2l Mthfr Mthfs Mthfsd Mthfsl Mtif2 Mtif3 Mtln Mtm1 Mtmr1 Mtmr10 Mtmr12 Mtmr14 Mtmr2 Mtmr3 Mtmr4 Mtmr6
Mtmr7 Mtmr9 Mtnap1 Mtnd1 Mtnd2 Mtnd5 Mtnd6 Mto1 Mtor Mtpap Mtpn Mtr Mtres1 Mtrex Mtrf1 Mtrf1l Mtrr Mtss1 Mtss2 Mttp Mturn Mtx1 Mtx2 Mtx3 Muc1
Muc13 Muc17 Muc2 Muc4 Mul1 Mus81 Mutyh Mvb12a Mvb12b Mvd Mvk Mx2 Mxd1 Mxd3 Mxd4 Mxi1 Mxra7 Mxra8 Myadm Myadml2 Myb Mybbp1a Mybl2 Myc Mycbp
Mycbp2 Mycl Mycn Myd88 Mydgf Myef2 Myg1 Myh10 Myh14 Myh9 Myl10 Myl12a Myl12b Myl2 Myl4 Myl6 Myl6b Mylip Mylk3 Mylpf Mymk Mynn Myo10 Myo15a Myo15b
Myo16 Myo18a Myo18b Myo19 Myo1c Myo1d Myo1e Myo1f Myo1g Myo1h Myo5a Myo5b Myo6 Myo7a Myo9a Myo9b Myocd Myom3 Myot Mypop Myrf Mysm1 Myzap Mzf1 Mzt1
Mzt2 N4bp2 N4bp2l1 N4bp2l2 N4bp3 Naa10 Naa12 Naa15 Naa16 Naa20 Naa25 Naa30 Naa35 Naa38 Naa40 Naa50 Naa60 Naaa Naalad2 Nab1 Nab2 Nabp1 Nabp2 Naca Nacad
Nacc1 Nadk Nadk2 Nadsyn1 Nae1 Naf1 Naga Nagk Naglu Nagpa Naip1 Naip2 Naip5 Nampt Nanos1 Nanp Nans Nap1l1 Nap1l4 Napa Napb Napepld Napg Narf Nars1
Nars2 Nasp Nat10 Nat2 Nat8f1 Nat8f4 Nat8l Nat9 Natd1 Nav1 Nav2 Naxd Naxe Nbas Nbdy Nbea Nbeal1 Nbeal2 Nbn Nbr1 Ncald Ncam1 Ncam2 Ncan Ncapd2
Ncapg Ncapg2 Ncaph Ncaph2 Ncbp1 Ncbp2 Ncbp2as2 Ncbp3 Ncdn Nceh1 Ncf1 Ncf2 Nck1 Nck2 Nckap1 Nckap1l Nckap5l Nckipsd Ncln Ncoa1 Ncoa2 Ncoa4 Ncoa5 Ncoa6 Ncoa7
Ncor2 Ncstn Ndc1 Ndc80 Nde1 Ndel1 Ndfip1 Ndfip2 Ndnf Ndor1 Ndrg1 Ndrg2 Ndrg3 Ndrg4 Ndst3 Ndufa1 Ndufa10 Ndufa11 Ndufa12 Ndufa13 Ndufa2 Ndufa3 Ndufa5 Ndufa6 Ndufa7
Ndufa8 Ndufa9 Ndufab1 Ndufaf1 Ndufaf2 Ndufaf3 Ndufaf4 Ndufaf5 Ndufaf6 Ndufaf7 Ndufaf8 Ndufb10 Ndufb11 Ndufb2 Ndufb3 Ndufb4 Ndufb5 Ndufb6 Ndufb7 Ndufb8 Ndufb9 Ndufc1 Ndufc2 Ndufs1 Ndufs2
Ndufs3 Ndufs4 Ndufs5 Ndufs6 Ndufs7 Ndufs8 Ndufv1 Ndufv2 Ndufv3 Neb Nebl Necab3 Necap1 Necap2 Nectin1 Nectin3 Nedd1 Nedd4 Nedd4l Nedd8 Nedd9 Nefh Neil1 Neil2 Neil3
Nek1 Nek11 Nek2 Nek3 Nek4 Nek6 Nek7 Nek8 Nek9 Nelfa Nelfb Nelfcd Nelfe Nemf Nemp1 Nemp2 Nenf Nes Net1 Neu1 Neu2 Neu3 Neurl1a Neurl1b Neurl2
Neurl3 Neurl4 Neurod6 Nf1 Nf2 Nfam1 Nfasc Nfat5 Nfatc2 Nfatc2ip Nfatc3 Nfe2l1 Nfe2l2 Nfe2l3 Nfia Nfic Nfil3 Nfix Nfkb1 Nfkb2 Nfkbia Nfkbib Nfkbid Nfkbie Nfkbil1
Nfkbiz Nfrkb Nfs1 Nfu1 Nfx1 Nfxl1 Nfya Nfyb Nfyc Ngdn Ngef Ngly1 Ngrn Nhej1 Nherf1 Nhlrc1 Nhlrc2 Nhlrc3 Nhp2 Nhsl1 Niban1 Niban2 Niban3 Nicn1 Nicol1
Nid2 Nif3l1 Nifk Nim1k Nin Ninj1 Ninj2 Ninl Nip7 Nipa2 Nipal1 Nipal3 Nipbl Nipsnap1 Nipsnap2 Nipsnap3b Nisch Nit1 Nit2 Nkain4 Nkap Nkapd1 Nkapl Nkd1 Nkd2
Nkiras1 Nkiras2 Nkrf Nktr Nkx2-4 Nle1 Nlgn2 Nlk Nln Nlrc3 Nlrc5 Nlrp1b Nlrp2 Nlrp3 Nlrp4e Nlrp6 Nlrx1 Nmb Nmbr Nmd3 Nme1 Nme2 Nme3 Nme4 Nme5
Nme6 Nme7 Nmi Nmnat1 Nmnat2 Nmnat3 Nmral1 Nmrk1 Nmt1 Nmt2 Nnt Noa1 Noazfp Nob1 Noc2l Noc3l Noc4l Noct Nod1 Nod2 Nog Nol10 Nol11 Nol12 Nol4l
Nol6 Nol7 Nol8 Nol9 Nolc1 Nom1 Nomo1 Nono Nop10 Nop14 Nop16 Nop2 Nop53 Nop56 Nop58 Nop9 Nopchap1 Nos1 Nos1ap Nosip Notch1 Notch3 Notch4 Notum Noxo1
Npas2 Npat Npc1 Npc2 Npcd Npdc1 Npepl1 Npepps Npff Nphp1 Nphp3 Nphp4 Nphs2 Npl Nploc4 Npm1 Npm2 Npm3 Npnt Npr1 Npr2 Nprl2 Nprl3 Nptn Nptxr
Nqo1 Nqo2 Nr1d1 Nr1d2 Nr1h2 Nr1h3 Nr2c1 Nr2c2 Nr2c2ap Nr2f2 Nr2f6 Nr4a1 Nr4a2 Nr4a3 Nr5a2 Nr6a1 Nrap Nras Nrbf2 Nrbp1 Nrdc Nrde2 Nrf1 Nrg2 Nrg4
Nrip1 Nrip2 Nrm Nrn1 Nrn1l Nrp1 Nrp2 Nrros Nrsn2 Nrtn Nrxn1 Nrxn2 Nrxn3 Nsa2 Nsd2 Nsd3 Nsdhl Nsf Nsfl1c Nsg1 Nsg2 Nsl1 Nsmaf Nsmce1 Nsmce2
Nsmce3 Nsmce4a Nsmf Nsrp1 Nsun2 Nsun3 Nsun4 Nsun5 Nsun6 Nsun7 Nt5c Nt5c2 Nt5c3 Nt5c3b Nt5dc1 Nt5dc2 Nt5dc3 Nt5m Ntan1 Ntaq1 Nthl1 Ntmt1 Ntn1 Ntn3 Ntng1
Ntng2 Ntpcr Ntrk3 Nts Nuak1 Nuak2 Nub1 Nubp1 Nubp2 Nubpl Nucb1 Nucb2 Nucks1 Nucleolin Nudc Nudcd1 Nudcd2 Nudcd3 Nudt1 Nudt12 Nudt13 Nudt14 Nudt16 Nudt16l1 Nudt18
Nudt19 Nudt2 Nudt21 Nudt22 Nudt3 Nudt4 Nudt5 Nudt6 Nudt7 Nudt8 Nudt9 Nuf2 Nufip1 Nufip2 Nuggc Numb Numbl Nup107 Nup133 Nup153 Nup155 Nup160 Nup188 Nup205 Nup210
Nup214 Nup35 Nup37 Nup42 Nup43 Nup50 Nup54 Nup58 Nup85 Nup88 Nup93 Nupr2 Nus1 Nusap1 Nutf2 Nvl Nwd1 Nxf1 Nxn Nxnl2 Nxpe3 Nxpe5 Nxt1 Nxt2 Nyap1
Nyap2 Nynrin Oacyl Oard1 Oas1b Oas1c Oas1h Oas2 Oasl1 Oasl2 Oat Oaz1 Oaz2 Oaz3 Obi1 Obsl1 Ocel1 Ociad1 Ocrl Ocstamp Odad1 Odad3 Odad4 Odc1 Odf1
Odf2 Odf2l Odr4 Ofd1 Oga Ogdh Ogdhl Ogfod1 Ogfod2 Ogfod3 Ogfr Ogfrl1 Ogg1 Ogt Oip5 Ola1 Olfm1 Olfml2a Olfml2b Olfml3 Olfr64 Olig3 Oma1 Omt2a Onecut3
Oosp1 Oosp2 Opa1 Opa3 Oplah Opn3 Oprk1 Oprl1 Optn Or10a3n Or10aa1 Or10ak11 Or10ak16 Or10d1 Or10g1 Or10g3b Or11l3 Or12j3 Or13a21 Or14a256 Or1af1 Or1j12 Or2a51 Or2ad1 Or2j6
Or2t29 Or2y1f Or2y3 Or2y8 Or3a1d Or4a39 Or4c10 Or4d11 Or4d2b Or4e5 Or4f15 Or4f62 Or4k15 Or4k42 Or51a10 Or51b4 Or51h7 Or51l14 Or52ab4 Or52b3 Or5b120 Or5d43 Or5m10b Or5m5 Or6ae1
Or6b3 Or6b6 Or6c208 Or6c69 Or6d14 Or6f2 Or6p1 Or7a41 Or7e169 Or7g32 Or8b101 Or8s8 Or9a4 Or9g4 Or9s14 Orai1 Orai2 Orai3 Orc1 Orc2 Orc3 Orc4 Orc5 Orc6 Ormdl1
Ormdl2 Ormdl3 Os9 Osbp Osbp2 Osbpl11 Osbpl1a Osbpl2 Osbpl3 Osbpl5 Osbpl6 Osbpl7 Osbpl8 Osbpl9 Oscp1 Oser1 Osgep Osgepl1 Osgin2 Osm Ost4 Ostc Ostf1 Ostm1 Otop1
Otop2 Otos Otub1 Otub2 Otud1 Otud3 Otud4 Otud5 Otud6b Otud7b Otulin Otulinl Otx1 Ovca2 Oxa1l Oxct1 Oxld1 Oxnad1 Oxr1 Oxsm Oxsr1 P2rx1 P2rx3 P2rx4 P2rx7
P2ry1 P2ry10 P2ry10b P2ry13 P2ry14 P3h1 P3h3 P3h4 P4ha1 P4ha2 P4ha3 P4hb P4htm Pa2g4 Pabir1 Pabir2 Pabpc1 Pabpc1l Pabpc4 Pabpn1 Pacc1 Pacrg Pacrgl Pacs1 Pacs2
Pacsin1 Pacsin2 Pacsin3 Padi2 Padi3 Padi4 Padi6 Paf1 Pafah1b1 Pafah1b2 Pafah1b3 Pafah2 Pag1 Pagr1a Pagr1b Paics Paip1 Paip2 Paip2b Pak1 Pak1ip1 Pak2 Pak4 Pak6 Pakap
Palb2 Palld Palm Pals1 Pals2 Pam Pam16 Pan2 Pan3 Pank1 Pank2 Pank3 Pank4 Panx1 Paox Papln Papola Papolg Pappa2 Papss1 Paqr3 Paqr4 Paqr5 Paqr7 Paqr8
Pard3 Pard3b Pard6a Pard6b Pard6g Parg Park7 Parl Parn Parp10 Parp11 Parp12 Parp14 Parp16 Parp2 Parp3 Parp4 Parp6 Parp8 Parp9 Parpbp Pars2 Parvg Pask Pate2
Pate3 Patj Patl1 Patz1 Pax4 Pax5 Pax6 Pax8 Pax9 Paxbp1 Paxip1 Paxx Pbdc1 Pbk Pbld1 Pbld2 Pbrm1 Pbx2 Pbx3 Pbx4 Pbxip1 Pcbd2 Pcbp1 Pcbp2 Pcbp3
Pcbp4 Pcca Pccb Pcdh11x Pcdh17 Pcdh18 Pcdh7 Pcdh8 Pcdh9 Pcdhb13 Pcdhga12 Pcdhga4 Pcdhga5 Pcdhgb6 Pcdhgb7 Pcdhgc3 Pcdhgc4 Pced1a Pced1b Pcf11 Pcgf1 Pcgf2 Pcgf3 Pcgf5 Pcgf6
Pcid2 Pcif1 Pck2 Pclaf Pcm1 Pcmt1 Pcmtd1 Pcmtd2 Pcna Pcnp Pcnt Pcnx1 Pcnx2 Pcnx3 Pcnx4 Pcolce Pcp4 Pcsk1 Pcsk4 Pcsk7 Pctp Pcx Pcyox1 Pcyox1l Pcyt1a
Pcyt2 Pdap1 Pdcd1 Pdcd10 Pdcd11 Pdcd2 Pdcd2l Pdcd4 Pdcd5 Pdcd6 Pdcd6ip Pdcd7 Pdcl Pdcl3 Pde10a Pde11a Pde12 Pde1b Pde1c Pde3b Pde4a Pde4b Pde4c Pde4d Pde4dip
Pde5a Pde6a Pde6d Pde7a Pde7b Pde8a Pde9a Pdf Pdgfa Pdgfc Pdgfra Pdha1 Pdhb Pdhx Pdia2 Pdia3 Pdia4 Pdia6 Pdik1l Pdk1 Pdk2 Pdk3 Pdlim1 Pdlim2 Pdlim4
Pdlim5 Pdlim7 Pdp1 Pdp2 Pdpk1 Pdpr Pdrg1 Pds5a Pds5b Pdss1 Pdss2 Pdxdc1 Pdxk Pdxp Pdzd11 Pdzd2 Pdzd4 Pdzd7 Pdzd8 Pdzk1 Peak1 Pebp1 Pecam1 Peds1 Pef1
Peg10 Peli1 Peli2 Peli3 Pelo Pelp1 Pemt Pepd Per1 Per2 Per3 Perp Pes1 Pet100 Pet117 Pex1 Pex10 Pex11a Pex11b Pex11g Pex12 Pex13 Pex14 Pex16 Pex19
Pex26 Pex3 Pex5 Pex5l Pex6 Pex7 Pfas Pfdn1 Pfdn2 Pfdn4 Pfdn5 Pfdn6 Pfkfb1 Pfkfb2 Pfkfb3 Pfkfb4 Pfkl Pfkm Pfkp Pfn1 Pfn2 Pfn4 Pgam1 Pgam5 Pgap1
Pgap2 Pgap3 Pgap6 Pgbd1 Pgbd5 Pgd Pgf Pgghg Pggt1b Pgk1 Pgls Pglyrp2 Pglyrp4 Pgm1 Pgm2 Pgm2l1 Pgm3 Pgp Pgpep1 Pgpep1l Pgrmc1 Pgrmc2 Pgs1 Phactr1 Phactr2
Phactr3 Phactr4 Phax Phb1 Phb2 Phc2 Pheta1 Pheta2 Phf1 Phf10 Phf11b Phf12 Phf13 Phf14 Phf19 Phf2 Phf20 Phf20l1 Phf21a Phf21b Phf23 Phf3 Phf5a Phf6 Phf7
Phf8 Phgdh Phip Phka1 Phka2 Phkb Phkg1 Phkg2 Phlda1 Phlda3 Phldb1 Phldb2 Phldb3 Phlpp1 Phlpp2 Phospho1 Phospho2 Phpt1 Phrf1 Phtf1 Phtf2 Phxr2 Phyh Phyhip Phyhipl
Phykpl Pi15 Pi4k2a Pi4k2b Pi4ka Pi4kb Pianp Pias1 Pias2 Pias3 Pias4 Pibf1 Picalm Pick1 Pidd1 Pierce2 Piezo1 Piezo2 Pif1 Piga Pigb Pigc Pigf Pigg Pigh
Pigk Pigl Pigm Pign Pigo Pigp Pigq Pigs Pigt Pigu Pigv Pigw Pigx Pigyl Pigz Pih1d1 Pih1d2 Pik3ap1 Pik3c2a Pik3c3 Pik3ca Pik3cb Pik3cd Pik3cg Pik3ip1
Pik3r1 Pik3r2 Pik3r3 Pik3r4 Pik3r5 Pikfyve Pim2 Pim3 Pimreg Pin1 Pin4 Pink1 Pinlyp Pinx1 Pip4k2a Pip4k2b Pip4k2c Pip4p1 Pip4p2 Pip5k1a Pip5k1b Pip5k1c Pisd Pithd1 Pitpna
Pitpnb Pitpnc1 Pitpnm1 Pitpnm2 Pitpnm3 Pitrm1 Pitx2 Pja1 Pja2 Pjvk Pkd1 Pkd1l2 Pkd1l3 Pkdcc Pkig Pkm Pkmyt1 Pkn1 Pkn2 Pkn3 Pknox1 Pknox2 Pkp3 Pkp4 Pla2g12a
Pla2g15 Pla2g2a Pla2g3 Pla2g4b Pla2g4e Pla2g6 Plaa Plaat3 Plaat5 Plac8 Plag1 Plagl1 Plagl2 Plb1 Plbd2 Plcb2 Plcb3 Plcb4 Plcd3 Plce1 Plcg1 Plcg2 Plcl1 Plcl2 Plcxd1
Plcxd2 Pld1 Pld2 Pld3 Plec Plek Plek2 Plekha1 Plekha2 Plekha3 Plekha4 Plekha5 Plekha6 Plekha7 Plekhb1 Plekhb2 Plekhg2 Plekhg3 Plekhg5 Plekhh1 Plekhh3 Plekhj1 Plekhm1 Plekhm2 Plekhm3
Plekho1 Plekho2 Plgrkt Plin2 Plin3 Plk1 Plk2 Plk3 Plk4 Pllp Plod1 Plod2 Plod3 Plp2 Plpbp Plpp1 Plpp2 Plpp3 Plpp5 Plpp6 Plppr1 Plppr2 Plppr3 Plppr4 Plrg1
Pls1 Plscr1 Plscr3 Plxdc1 Plxdc2 Plxna1 Plxna3 Plxna4 Plxnb1 Plxnb3 Plxnc1 Plxnd1 Pmaip1 Pmepa1 Pmf1 Pml Pmm1 Pmm2 Pmpca Pmpcb Pms1 Pms2 Pmvk Pnck Pnisr
Pnkd Pnkp Pnma8b Pnn Pno1 Pnp Pnpla2 Pnpla3 Pnpla5 Pnpla6 Pnpla7 Pnpla8 Pnpo Pnpt1 Pnrc1 Pnrc2 Poc1a Poc1b Poc5 Podn Podnl1 Podxl2 Pofut1 Pofut2 Pofut4
Pogk Poglut1 Poglut2 Poglut3 Pogz Pola1 Pola2 Polb Pold1 Pold2 Pold3 Pold4 Poldip2 Poldip3 Pole Pole2 Pole3 Pole4 Polg Polg2 Polh Poli Polk Poll Polm
Poln Polq Polr1a Polr1b Polr1c Polr1d Polr1e Polr1f Polr1g Polr1h Polr1has Polr2a Polr2b Polr2c Polr2d Polr2e Polr2f Polr2g Polr2h Polr2i Polr2j Polr2k Polr2l Polr2m Polr3a
Polr3b Polr3c Polr3d Polr3e Polr3f Polr3g Polr3gl Polr3h Polr3k Polrmt Pom121 Pomc Pomgnt1 Pomgnt2 Pomk Pomp Pomt1 Pomt2 Pon2 Pon3 Pop1 Pop4 Pop5 Pop7 Por
Pot1a Pot1b Pou2af1 Pou2af3 Pou2f1 Pou2f2 Pou4f1 Pou6f1 Ppa1 Ppa2 Ppan Ppara Ppard Ppargc1b Ppat Ppcdc Ppcs Ppdpf Ppfia1 Ppfia2 Ppfia3 Ppfia4 Ppfibp1 Ppfibp2 Pphln1
Ppia Ppib Ppid Ppie Ppif Ppig Ppih Ppil1 Ppil2 Ppil3 Ppil4 Ppil6 Ppip5k1 Ppip5k2 Ppm1a Ppm1b Ppm1d Ppm1e Ppm1f Ppm1g Ppm1h Ppm1j Ppm1k Ppm1l Ppm1m
Ppm1n Ppme1 Ppox Ppp1ca Ppp1cb Ppp1cc Ppp1r10 Ppp1r11 Ppp1r12a Ppp1r12b Ppp1r12c Ppp1r13b Ppp1r13l Ppp1r14a Ppp1r14b Ppp1r15a Ppp1r15b Ppp1r16a Ppp1r16b Ppp1r18 Ppp1r2 Ppp1r21 Ppp1r26 Ppp1r27 Ppp1r35
Ppp1r37 Ppp1r3b Ppp1r3e Ppp1r3f Ppp1r42 Ppp1r7 Ppp1r8 Ppp1r9a Ppp1r9b Ppp2ca Ppp2cb Ppp2r1a Ppp2r1b Ppp2r2d Ppp2r3a Ppp2r3c Ppp2r3d Ppp2r5a Ppp2r5b Ppp2r5c Ppp2r5d Ppp2r5e Ppp3ca Ppp3cb Ppp3cc
Ppp3r1 Ppp4c Ppp4r1 Ppp4r2 Ppp4r3a Ppp4r3b Ppp5c Ppp6c Ppp6r1 Ppp6r3 Pprc1 Ppt1 Ppt2 Pptc7 Ppwd1 Ppy Pqbp1 Pradc1 Praf2 Prag1 Pram1 Prame62 Pramel12 Pramel6 Prc1
Prcc Prcp Prdm1 Prdm10 Prdm11 Prdm15 Prdm2 Prdm4 Prdm5 Prdm6 Prdm8 Prdm9 Prdx1 Prdx2 Prdx3 Prdx5 Prdx6 Preb Prelid1 Prelid2 Prelid3b Prep Prepl Prex1 Prickle1
Prickle2 Prickle4 Prim1 Prim2 Primpol Prkaa1 Prkaa2 Prkab1 Prkab2 Prkaca Prkacb Prkag1 Prkag2 Prkag3 Prkar1a Prkar1b Prkar2a Prkar2b Prkca Prkcb Prkcd Prkce Prkcg Prkch Prkci
Prkcq Prkcsh Prkcz Prkd2 Prkd3 Prkdc Prkn Prkra Prkrip1 Prkx Prlr Prmt2 Prmt3 Prmt5 Prmt6 Prmt7 Prmt9 Prn Prnp Prob1 Prodh Prom1 Prorp Prorsd1 Pros1
Proser1 Proser2 Proser3 Prox2 Prpf18 Prpf19 Prpf3 Prpf31 Prpf38a Prpf38b Prpf39 Prpf4 Prpf40a Prpf40b Prpf4b Prpf6 Prpf8 Prps1 Prps1l3 Prps2 Prpsap1 Prpsap2 Prr11 Prr12 Prr13
Prr14 Prr14l Prr29 Prr3 Prr33 Prr5 Prr5l Prr7 Prrc1 Prrc2a Prrc2b Prrc2c Prrg1 Prrg2 Prrg4 Prrt1 Prrt2 Prss16 Prss36 Prss39 Prss43 Prss57 Prtn3 Prune1 Prxl2a
Prxl2c Psap Psapl1 Psat1 Psd3 Psd4 Psen1 Psen2 Psenen Psg16 Psg18 Psip1 Pskh1 Psma1 Psma2 Psma3 Psma4 Psma5 Psma6 Psma7 Psmb1 Psmb10 Psmb2 Psmb3 Psmb4
Psmb5 Psmb6 Psmb7 Psmb8 Psmb9 Psmc1 Psmc2 Psmc3 Psmc3ip Psmc4 Psmc5 Psmc6 Psmd1 Psmd10 Psmd11 Psmd12 Psmd13 Psmd14 Psmd2 Psmd3 Psmd4 Psmd5 Psmd6 Psmd7 Psmd8
Psmd9 Psme1 Psme2 Psme3 Psme3ip1 Psme4 Psmf1 Psmg1 Psmg2 Psmg3 Psmg4 Pspc1 Psph Psrc1 Pstk Pstpip1 Pstpip2 Ptafr Ptbp1 Ptbp2 Ptbp3 Ptcd1 Ptcd2 Ptcd3 Ptch1
Ptcra Ptdss1 Ptdss2 Pten Pter Ptgdr2 Ptger1 Ptger4 Ptges2 Ptges3 Ptges3l Ptgfrn Ptgr1 Ptgr2 Ptgr3 Pth1r Ptk2 Ptk2b Ptk6 Ptma Ptms Ptov1 Ptp4a1 Ptp4a2 Ptp4a3
Ptpa Ptpdc1 Ptpn1 Ptpn11 Ptpn12 Ptpn14 Ptpn18 Ptpn21 Ptpn22 Ptpn23 Ptpn3 Ptpn4 Ptpn5 Ptpn6 Ptpn7 Ptpn9 Ptpra Ptprc Ptprcap Ptprf Ptprg Ptprj Ptprn Ptprn2 Ptprr
Ptprs Ptpru Ptrh1 Ptrh2 Ptrhd1 Pts Pttg1 Pttg1ip Puf60 Pum1 Pum2 Pum3 Pura Purb Purg Pus1 Pus10 Pus3 Pus7 Pus7l Pusl1 Pvr Pwp1 Pwp2 Pwwp2a
Pwwp2b Pwwp3a Pxk Pxmp2 Pxmp4 Pxn Pxylp1 Pycard Pycr1 Pycr2 Pycr3 Pygb Pygl Pygm Pygo2 Pym1 Pyroxd1 Pyurf Pyy Pzp2 Qars1 Qdpr Qki Qng1 Qpctl
Qrich1 Qrsl1 Qser1 Qsox1 Qsox2 Qtgal Qtman Qtrt1 Qtrt2 R3hcc1 R3hcc1l R3hdm1 R3hdm2 R3hdm4 Rab10 Rab11a Rab11b Rab11fip1 Rab11fip2 Rab11fip3 Rab11fip4 Rab11fip5 Rab12 Rab13 Rab14
Rab15 Rab18 Rab19 Rab1a Rab1b Rab21 Rab22a Rab23 Rab24 Rab25 Rab26 Rab27a Rab28 Rab29 Rab2a Rab2b Rab30 Rab32 Rab33a Rab33b Rab34 Rab35 Rab36 Rab37 Rab39a
Rab3a Rab3d Rab3gap1 Rab3gap2 Rab3il1 Rab3ip Rab40b Rab40c Rab43 Rab44 Rab4a Rab4b Rab5a Rab5b Rab5c Rab5if Rab6a Rab6b Rab7 Rab8a Rab8b Rab9 Rabac1 Rabep1 Rabep2
